Tissue expression cluster 38: Non-specific - Basic cellular processes
Homo sapiens, Human Protein Atlas

Genes (121):
ABCC4, ACP3, ACVR1B, ALG6, ALKAL1, ARFIP1, ARMCX3, ARMCX5, ARMCX6, ATG4A, CCNC, CCPG1, CHRNA2, CLCC1, COL28A1, COPZ1, CREB3L4, CTBP2, CYP4F8, DCLRE1A, DENND1B, EBAG9, EIF2A, EPRS1, ERLIN2,
FAAH2, FBXL4, GARS1, GNAS, GOLGA2, GOLPH3L, GPT2, GRXCR1, HLCS, HOXB13, HSD17B8, KLK2, KLK3, KLK4, LARP1, MAN1A2, MAS1L, MEIS2, MFN1, MRPL3, MS4A2, MSMB, MTMR8, NAALADL2, NKX3-1,
NMRK1, NPRL2, NUCB2, NUS1, ODR4, PATE4, PCMTD1, PDCD2, PERCC1, PEX1, PEX7, PLA2G12A, POU2AF3, PRKCI, RDH11, RLN1, RORC, SCFD1, SEC63, SEMG1, SEMG2, SFXN4, SLC30A4, SLC30A5, SLC33A1,
SLC35D4, SLC35F2, SLC39A9, SLC45A3, SLPI, SMAD1, SMAD9, SP8, SRP54, SSR3, STEAP2, STX17, SUDS3, TARP, TARS1, TEX261, TGM4, TIMCC, TMCO4, TMED10, TMED2, TMED7, TMEM114, TMEM161B, TOB1,
TRGJ1, TRGJ2, TRIP11, TTI1, TWSG1, UBA5, UBXN4, UFL1, UMAD1, VPS50, VPS54, WFDC2, WNT5B, YIPF1, ZDHHC4, ZFAND1, ZNF552, ZNF761, ZNF816-ZNF321P, ZNF852, ZNF888
